Neu-Laxova syndrome 1
Homo sapiens, Alliance of Genome Resources disease annotations

A serine deficiency that is characterized by multiple fatal malformations including ichthyosis, microcephaly, central nervous system abnormalities, limb deformities, intrauterine growth restriction, proptosis, anasarca, and micrognathia, and has material basis in autosomal recessive inheritance of mutation in the PHGDH gene on chromosome 1p12, causing issues producing the amino acid serine.

Identifier: DOID:0080076
Parent terms: is a serine deficiency; is a microcephaly; is a ichthyosis; is a Fetal Growth Retardation; is a Congenital Limb Deformities; is a Multiple Abnormalities
Evidence codes: IAGP association of genotype and phenotype

Associated genes (1):
- PHGDH (phosphoglycerate dehydrogenase): implicated, IAGP
